Organism: Homo sapiens
Source: ChEA3 tissue library, lymphatic
Content: genes co-expressed with the factor in samples of this tissue

Co-expressed genes (300):
CSTF1, ASCC1, TUBGCP4, RIMKLA, VPS4B, SWSAP1, LMOD3, EYA3, DCAF1, RPRD2, TEFM, NEK5, PROSER1, IHO1, RP11-15G8.1, HMGXB4, ASB8, MACC1, EXPH5, PHF20, CHMP4C, DUSP11, AC083899.1, PHOSPHO2, DZANK1,
TRIML2, SLC9A4, ZNF134, BTF3L4, RP4-701O16.5, STYX, SINHCAFP3, BNIP3P1, PIPSL, AFG1L, TMEM41A, RAB11FIP1, GAPDHP68, NOG, GEMIN4, CA14, TMPRSS12, RP5-994D16.11, SLC16A5, GPATCH1, DNAAF6, RPL21P122, LIPH, RP11-507K12.1, HSP90AA4P,
ZNF592, TMEM41B, KCNJ3, RP11-210K20.6, ASZ1, SGPP2, DNAJC16, BTBD7P1, PDK3, ZNF665, TOX4, OARD1, TAF1B, SPMIP4, RP5-864K19.6, ODAPH, COQ5, NR6A1, STMND1, ZNF843, PPP1R42, RPS10P3, ACD, SAMD12, RPS2P44,
AC004386.4, IL5RA, FGF23, HS3ST1, ZNF473, PLEKHA3, RP11-1348G14.1, MLLT3, CH507-42P11.1, MCTS2, SLITRK2, SENP2, C4orf46, KRTCAP3, LZIC, PARD6B, FUNDC1, KLHL33, CHRNA7, BCL2L15, ATP1A4, GRAMD4P3, LRRC4, KAT14, GGT6,
APOBEC3D, RNF39, SALL4, MSNP1, DUSP18, C1orf56, TTPAL, CCN6, SLX4IP, MAP2K4, RP11-571F15.2, RP11-538P18.1, RTP4, DMRTC1B, RPL7AP60, MTHFD2P1, SLC35E2A, CLCN3P1, AC016716.1, CASP2, FAM209A, CDNF, CTB-134H23.3, MTND5P13, RP11-77K12.1,
PCDH20, RNF168, MARVELD2, MIEN1, RPL12P8, CTB-52I2.4, METTL18, ZNF41, ZNG1C, AP3B2, ABHD18, TFB1M, PHACTR4, DDX46, SHLD1, CTB-85P21.1, NOL8, RNF43, ASF1A, PORCN, RP5-994D16.12, SNAP29, MAST4, RP11-791G16.2, RP4-791C19.1,
ZC3HAV1, TAFA2, ZNF527, SPATA24, KCNJ14, CTD-2287O16.1, CACNA1A, GBP1P1, CTB-95D12.1, SLC3A1, RPS6KA6, NRL, SLC29A4, LIN52, SH2D3A, PMS2P11, FOXRED2, SHOX, RAB3IP, RP11-231C18.3, ABHD5, DMRTC1, THAP5, PDE11A, R3HDM1,
THAP6, SLC60A2P1, RP11-51L5.7, SERBP1P5, PLAG1, GCNT3, CXorf58, RP1L1, RP1-232L22__B.1, EPS15L1, ZNF324, ARID4B, KLLN, TTC9C, AC020983.5, PABPC1P10, DDX10P2, RP11-111M22.2, PTCD2, ISG20L2, LCMT2, PITPNB, EIF2S3B, RP11-288E14.2, RP11-38O23.4,
TBC1D25, SPHK2, RSF1, CWC27, ARCN1, PCDHB1, XPR1, LIPT1, CTD-2192J16.24, SLC25A44, MUC20P1, GPR173, RP11-314A15.2, FAM27E3, RPS7P14, PDCL3, ASH2L, UBXN2A, ZCCHC9, HUNK, ZNF641, TRAF6P1, KLHDC7B, TMEM108, SUMO4,
ZNF321P, RP11-466F5.9, CCDC38, RPS27P14, CNN3P1, PTGES3P3, RPS11P6, AC007041.2, KIAA1958, MUC16, SLC25A6P6, MTPAP, LRRFIP1, CTD-2583A14.10, ZNF736P8Y, RP11-510I21.1, HSPA1L, PET117, IGHV3OR16-12, RNF5P1, ZNF570, RP11-428G5.4, NEUROD2, RHOXF2B, XPA,
GTF2H5, HNRNPA1P12, LYPD4, DTX3L, THAP1, RP11-113I24.1, MYADML, SV2C, SAP130, IGHV3-52, PPM1N, USP8, XXBAC-B562F10.12, RP3-514P16.1, RP11-215G15.4, RPL21P2, U91328.2, NBPF17P, RP11-306K13.1, RPL15P3, GALNT3, MYNN, NRADDP, AC104978.1, VCF2,
ADGRD2, PCARE, AP000721.4, RP5-935K16.2, CTD-2651B20.5, VRK3, RP5-1163L11.2, EFCAB10, HSCB, CRB1, CDC20B, ZNF101P2, ARL13B, GAPDHP1, CYCSP38, HTATSF1P1, RIOK3, NCAPD2P1, GMFB, ZNF585B, SVOP, MED20, SLC25A41, ZNF142, CLIC3

Transcription factor: ZNF280B (zinc finger protein 280B)
